Organism: Homo sapiens
Source: CellMarker 2.0
Tissue: Liver
Condition: Hepatocellular Carcinoma

Marker genes (14):
- CD27 (CD27 molecule): review (PMID 35304295)
- CTLA4 (cytotoxic T-lymphocyte associated protein 4): review (PMID 35304295)
- CXCL13 (C-X-C motif chemokine ligand 13): review (PMID 35304295)
- ENTPD1 (ectonucleoside triphosphate diphosphohydrolase 1): review (PMID 35304295)
- HAVCR2 (hepatitis A virus cellular receptor 2): review (PMID 35304295)
- LAG3 (lymphocyte activating 3): review (PMID 35304295)
- LAYN (layilin): review (PMID 35304295)
- MYO7A (myosin VIIA): review (PMID 35304295)
- PDCD1 (programmed cell death 1): reported as PD-1; review (PMID 35304295)
- PHLDA1 (pleckstrin homology like domain family A member 1): review (PMID 35304295)
- SNAP47 (synaptosome associated protein 47): review (PMID 35304295)
- TIGIT (T cell immunoreceptor with Ig and ITIM domains): review (PMID 35304295)
- TNFRSF9 (TNF receptor superfamily member 9): review (PMID 35304295)
- WARS1 (tryptophanyl-tRNA synthetase 1): reported as WARS; review (PMID 35304295)

Cell type: Exhausted CD8+ T cell, Liver, Hepatocellular Carcinoma
Cell Ontology: CL:0000625
Papers: Understanding initiation and progression of hepatocellular carcinoma through single cell sequencing. Biochimica et biophysica acta. Reviews on cancer 2022 (PMID 35304295)
